Set: gallbladder disease
Species: Homo sapiens
Database: Harmonizome dataset DISEASES Text-mining Gene-Disease Association Evidence Scores
Description: A gastrointestinal system disease that is located_in the gallbladder. (Human Disease Ontology, DOID_0060262)
Set type: disease
Association: gene-disease associations from automated text-mining of biomedical literature
Measurement: association by text-mining

Genes (329):
CCK, ALPG, ALPP, ALPL, ABCB4, ELOVL6, SST, GGT1, UGT1A1, CYP7A1, GOT1, UGT1A6, ABCB11, GOT2, GUSB, CRP, RNASE2CP, SOBP, UGT2B4, ABCG8, ALB, ABCG5, F2, GAST, HSF4,
SLC10A2, TDH, NR1H4, S100A9, GGT2P, STK10, UTP3, ITGA2, INS, CCKAR, CEACAM1, GLYCAM1, TP53, PDPN, PPY, CUTA, PNLIPRP1, MARS2, PER1, SIK3, GCG, MLN, LEP, IDH3G, IGF1,
IDH3A, PER2, FGD5, VMAC, F3, IDH3B, SLC51B, ATP8B1, SCN2A, CD79A, LPA, SERPINC1, SMUG1, LYZ, FBL, MUC5B, PLA2G1B, PGRMC1, KRT7, SEC23B, MUC2, ZNF135, APOB, CELA3B, HP,
PLEK2, HPR, FBLL1, PTGIS, TES, NTS, HBB, CTSC, GRAP, NDUFS4, DUSP8, KRAS, F12, CTRB1, CP, NCR3, ACAP3, MUC6, AFP, EFS, SPINK1, MLC1, NR5A2, VIP, KRT20,
GEN1, ELANE, FHL1, CHD1L, UGT1A3, CELA1, NASP, H1-3, FCGBP, LPCAT3, IL6, NRAS, TPGS2, UGT1A10, UGT1A8, OR4F29, HMGCR, UGT1A5, TTC39A, CFTR, GPR35, HBD, HRAS, RRS1, REG1B,
OLFML3, CYP27A1, SLCO1A2, MPIG6B, FGF19, FBXO8, HHAT, APOE, PTGIR, TIMM13, CD34, CD93, FECH, NR0B2, SLC35A2, PPARA, TF, DAPK1, THAP3, SNN, ZNF79, ABCC2, PAAF1, CEACAM6, TTR,
CD4, FLNA, UVRAG, CAT, CHGA, TECR, CHRM3, KNG1, ERP29, PSCA, MSI1, REG4, FTH1, FTL, FABP6, ACP3, CD68, SSTR5, SQLE, ADGRL4, SLC51A, PKM, MPO, HTATIP2, MMP23B,
CDKN2A, APOA2, PIGA, IL1B, RHCE, TUBGCP4, FBN2, MUC1, ASMT, HBA2, MLH1, LACTB, KYAT1, SCTR, KRT81, DKKL1, F10, GBA1, CTSB, MSR1, SLC25A20, CXCR6, TRIM37, DUT, GPT,
CXCL16, MUC3A, HOPX, SSTR4, DLD, CLDN1, CLDN7, RBMS1, NOCT, SSTR1, ARHGEF12, ATP5PF, RPL5, PGM1, SAA2, TAP1, DCLK1, ARHGEF1, ASXL1, PNLIP, SSTR2, SLC2A1, REG1A, PRDX5, TNFRSF25,
PPARGC1B, PLA2G2A, NFIC, NFIX, MDK, GH1, LRBA, TARP, LY96, MEMO1, HAL, CD63, DHX9, MATK, MTTP, LCT, UGT1A4, THRSP, PGF, IRF6, ACTA1, DMRTA1, UST, UGT1A7, MIXL1,
PKLR, UGT1A9, POMP, ESPN, MYBPC1, PDXP, AANAT, LCAT, APEX1, AURKAIP1, LTF, LARS1, HDGF, SLC22A6, EZH2, CTRC, NT5C, APOC3, CRAT, PIDD1, CD55, IDH2, ANXA3, EPHA7, DYNC1H1,
HOXB4, SHF, BECN1, CGA, NPC1L1, CDH1, FKBP4, UBIAD1, SAA1, GDF9, CSN1S1, RUNX3, LIG3, PPT1, CD274, SORD, ITGAM, ALOX5, FLAD1, RHD, HEXD, PEG10, SLC22A8, IDH1, HBA1,
ERAS, CD59, ASAH1, LEPR, TSG101, ABCB1, APOLD1, TPRG1L, PCNT, ROBO1, VIPR1, TOB1, S100A8, CYS1, CACNA1F, ACTA2, TXN, HAX1, CPE, LSS, MAP9, S100A10, TLR4, TNFRSF6B, EPCAM,
SULT1E1, PTH, CDC6, ACOT13
